Ro15-1310
Homo sapiens, Probes & Drugs

Targets (16):
- GABRA1 (gamma-aminobutyric acid type A receptor subunit alpha1): biochemical pActivity 8.17
- GABRA2 (gamma-aminobutyric acid type A receptor subunit alpha2): biochemical pActivity 7.79
- GABRA3 (gamma-aminobutyric acid type A receptor subunit alpha3): biochemical pActivity 8.02
- GABRA4 (gamma-aminobutyric acid type A receptor subunit alpha4): biochemical pActivity 8.02
- GABRA5 (gamma-aminobutyric acid type A receptor subunit alpha5): biochemical pActivity 8.02
- GABRA6 (gamma-aminobutyric acid type A receptor subunit alpha6): biochemical pActivity 8.02
- GABRB1 (gamma-aminobutyric acid type A receptor subunit beta1): biochemical pActivity 8.02
- GABRB2 (gamma-aminobutyric acid type A receptor subunit beta2): biochemical pActivity 8.02
- GABRB3 (gamma-aminobutyric acid type A receptor subunit beta3): biochemical pActivity 8.17
- GABRD (gamma-aminobutyric acid type A receptor subunit delta): biochemical pActivity 8.02
- GABRE (gamma-aminobutyric acid type A receptor subunit epsilon): biochemical pActivity 8.02
- GABRG1 (gamma-aminobutyric acid type A receptor subunit gamma1): biochemical pActivity 8.02
- GABRG2 (gamma-aminobutyric acid type A receptor subunit gamma2): biochemical pActivity 8.17
- GABRG3 (gamma-aminobutyric acid type A receptor subunit gamma3): biochemical pActivity 8.02
- GABRP (gamma-aminobutyric acid type A receptor subunit pi): biochemical pActivity 8.02
- GABRQ (gamma-aminobutyric acid type A receptor subunit theta): biochemical pActivity 8.02
